# endoplasmic reticulum lumen

Organism: Canis lupus familiaris
Source: Gene Ontology annotations
Aspect: cellular component
Evidence codes: EXP inferred from experiment; IBA biological aspect of ancestor; IEA electronic annotation; ISS sequence or structural similarity; TAS traceable author statement

The volume enclosed by the membranes of the endoplasmic reticulum.

Genes annotated directly (12):
- CALR (calreticulin): located in, EXP PMID:1915668; IEA
- MINPP1 (multiple inositol-polyphosphate phosphatase 1): is active in, IBA; IEA
- SUMF1 (sulfatase modifying factor 1): is active in, IEA | located in, IEA
- DNAJB9 (DnaJ heat shock protein family (Hsp40) member B9): is active in, IBA
- CLN6 (CLN6 transmembrane ER protein): located in, ISS; IEA
- P4HB (prolyl 4-hydroxylase subunit beta): is active in, IEA | located in, IEA
- HSP90B1 (heat shock protein 90 beta family member 1): located in, ISS; IEA
- SREBF2 (sterol regulatory element binding transcription factor 2): is active in, IBA
- TBXAS1 (thromboxane A synthase 1): is active in, IEA
- CLU (clusterin): located in, TAS (existence overlaps cellular response to hypoxia) PMID:10837345
- VKORC1 (vitamin K epoxide reductase complex subunit 1): is active in, IEA
- SUMF2 (sulfatase modifying factor 2): is active in, IEA | located in, IEA

Genes annotated directly: located in, IEA (37):
- A0A8I3S8W0
- CALR3 (calreticulin 3)
- COLGALT1 (collagen beta(1-O)galactosyltransferase 1)
- DNAJB11 (DnaJ heat shock protein family (Hsp40) member B11)
- EDEM3 (ER degradation enhancing alpha-mannosidase like protein 3)
- ERP27 (endoplasmic reticulum protein 27)
- ERP29 (endoplasmic reticulum protein 29)
- ERP44 (endoplasmic reticulum protein 44)
- FLT3 (fms related receptor tyrosine kinase 3)
- GPX7 (glutathione peroxidase 7)
- GPX8 (glutathione peroxidase 8 (putative))
- H6PD (hexose-6-phosphate dehydrogenase/glucose 1-dehydrogenase)
- HSPA5 (heat shock protein family A (Hsp70) member 5)
- HYOU1 (hypoxia up-regulated 1)
- JMJD8 (jumonji domain containing 8)
- LOC119881455 (selenoprotein F-like)
- MANF (mesencephalic astrocyte derived neurotrophic factor)
- MZB1 (marginal zone B and B1 cell specific protein)
- P4HA1 (prolyl 4-hydroxylase subunit alpha 1)
- P4HA2 (prolyl 4-hydroxylase subunit alpha 2)
- P4HA3 (prolyl 4-hydroxylase subunit alpha 3)
- PDIA2 (protein disulfide isomerase family A member 2)
- PDIA3 (protein disulfide isomerase family A member 3)
- PDIA4 (protein disulfide isomerase family A member 4)
- PDIA6 (protein disulfide isomerase family A member 6)
- POGLUT2 (protein O-glucosyltransferase 2)
- PPIB (peptidylprolyl isomerase B)
- RCN2 (reticulocalbin 2)
- RCN3 (reticulocalbin 3)
- RNASET2 (ribonuclease T2)
- SERPINH1 (serpin family H member 1)
- SIL1 (SIL1 nucleotide exchange factor)
- TOR2A (torsin family 2 member A)
- TXNDC16 (thioredoxin domain containing 16)
- TXNDC5 (thioredoxin domain containing 5)
- UGGT1 (UDP-glucose glycoprotein glucosyltransferase 1)
- UGGT2 (UDP-glucose glycoprotein glucosyltransferase 2)

Genes annotated directly: is active in, IBA | located in, IEA (11):
DNAJC10, EOGT, ERLEC1, FOXRED2, LOC119868760, OS9, RDH5, SELENOM, TOR1A, TOR1B, TOR3A

Further genes annotated to more specific terms (4):
LRPAP1 CASQ2 CASQ1 CALU

Identifier: GO:0005788
Synonyms: cisternal lumen; endoplasmic reticulum cisterna; ER cisterna; ER lumen
Parent terms: is a intracellular organelle lumen; part of endoplasmic reticulum
Child terms with annotated genes: sarcoplasmic reticulum lumen (5); luminal surveillance complex (1); rough endoplasmic reticulum lumen (1); perinuclear endoplasmic reticulum lumen (1)
